Organism: Homo sapiens
Source: Harmonizome dataset GO Molecular Function Annotations 2015
Set type: molecular function

Genes (254):
AADAT ABAT ACAD10 ACAD11 ACAD8 ACAD9 ACADL ACADM ACADS ACADSB ACADVL ACAT1 ACBD3 ACBD4 ACBD5 ACBD6 ACBD7 ACCS ACCSL ACLY ACOT7 ACOX1 ACOX2 ACOX3 ADH4
AGPS AGXT AGXT2 AIFM1 AIFM2 AIFM3 ALAS1 ALAS2 ALB ALDH1A3 ALDH6A1 ALDH9A1 AOC1 AOC2 AOC3 AOX1 ASNS ASPDH ATAT1 BDH2 CAT CBR3 CBR4 CHDH COQ6
CREG1 CREG2 CRY2 CRYL1 CRYM CRYZ CRYZL1 CSAD CTBP1 CTBP2 CTH CYB5R3 CYB5R4 CYBB D2HGDH DAO DBI DDC DDO DECR1 DHCR24 DHFR DHFR2 DHODH DHTKD1
DLD DPYD DUOX1 DUS1L DUS2 DUS3L DUS4L ECI2 EHHADH ETFA ETFDH ETNPPL FASN FMO1 FMO2 FMO3 FMO4 FMO5 FOXRED2 G6PD GAD1 GAD2 GADL1 GALE GAPDH
GAPDHS GCAT GCDH GCH1 GCLC GFER GFUS GLDC GLUD1 GLYR1 GMDS GOT1 GOT1L1 GOT2 GPD1 GPD1L GPT GPT2 GRHPR GSR H6PD HACL1 HACL2 HADH HADHA
HADHB HAO1 HAO2 HDC HHIP HHIPL1 HHIPL2 HIBADH HIF1AN HMGCL HMGCR HPGD HSD11B2 IDH1 IDH2 IDH3A IDH3B IDH3G IVD KCNAB1 KDM1A KDM1B KMO KYAT1 KYAT3
KYNU LDHB LDHD LMO2 LTAP1 MAOB MDH1 ME1 ME2 ME3 MICAL1 MICAL2 MICAL3 MIOX MOCOS MTARC1 MTARC2 MTHFR MTO1 MTRR NDOR1 NDUFA9 NDUFAB1 NDUFS2 NDUFS7
NDUFV1 NFS1 NNT NOS1 NOS2 NOS3 NOX1 NOX4 NOX5 OAT OGDH OGDHL PARP1 PDXK PGAM2 PGD PHGDH PHYH PHYKPL PLPBP PNPO POR PPOX PRODH PSAT1
PYGB PYGL PYGM QDPR SCLY SCP2 SDHA SDHB SDHD SDS SDSL SEPSECS SGPL1 SHMT1 SHMT2 SIRT1 SIRT2 SIRT3 SIRT4 SIRT5 SIRT6 SIRT7 SOAT1 SOAT2 SORD
SPR SPTLC1 SPTLC2 SPTLC3 SQLE SQOR SRR SUCLG1 SUOX TAT TGDS TH THNSL1 THNSL2 TKT TP53I3 TXNRD1 TXNRD2 TXNRD3 TYMS TYW1 TYW1B UGDH UROS UXS1
VKORC1 VKORC1L1 WWOX XDH

Gene list: cofactor binding
Interacting selectively and non-covalently with a cofactor, a substance that is required for the activity of an enzyme or other protein. Cofactors may be inorganic, such as the metal atoms zinc, iron, and copper in certain forms, or organic, in which case they are referred to as coenzymes. Cofactors may either be bound tightly to active sites or bind loosely with the substrate. (Gene Ontology, GO_0048037)
Link: http://amigo.geneontology.org/amigo/term/GO:0048037
